# ZNF8 (zinc finger protein 8)

Organism: Homo sapiens
Source: ChEA3 tissue library, liver
Content: genes co-expressed with the factor in samples of this tissue

Co-expressed genes (300):
KPNA5, ZNF431, ASTN2, SMAD2, ZNF793, MIPOL1, ZNF445, SFT2D2, ORC4, ZNF264, AGO3, TBC1D8B, ZNF506, ZNF347, KMT2C, RPAP2, ATP9B, RPS6KA5, VPS13B, GK5, FSIP2, NEDD4, FAM241A, ZBTB8A, NOPCHAP1,
ZNF43, ODF2L, ARID1B, MDM4, ZNF551, ZNF440, DDX50P1, GSG1, ZNF713, ZNF382, FAM227A, WDPCP, ZNF26, CSPG4P12, ZNF850, RASEF, PEAK1, HTN1, TCF23, RP11-307A17.2, SHISA9, RBM28, ARID2, ZBTB8B, ZNF426,
GRAMD4P3, REV3L, MED13L, ZNF101, C4orf36, KMT2A, TMEM45A, FRK, RNFT2, INTU, TNRC6B, LRRC57, MORC4, SLC35E3, CEP97, AFG2A, SLC60A2, CYSLTR1, ZNF714, ASB3, DCAF16, TMEM182, AL023806.1, TMEM212, PCDHA4,
BRWD1, ZSCAN30, IZUMO1, ZNF519, RP11-153M7.3, CCDC122, KIAA1328, BLOC1S6, ZNF814, OPHN1, XRCC2, ZNF91, VPS53, GABPB2, ATXN3, ZNF70, NOL9, ZNF708, FTO, UBR5, BCAS4, PHC3, LINC02210, ZNF724, ALMS1,
DRAXIN, RP11-111M22.2, PSMD10P1, MORN3, ANKRD36, SPC25, ZNF562, LRBA, GIGYF2, POLR2J3, KAT6A, AC004813.1, AC073065.3, CYB5R5, MBD5, C2orf81, RP11-10O17.1, TMEM236, ZNF791, MMS22L, CFAP54, RP5-1000K24.2, MACF1, BIRC6, ZNF527,
ZNF766, ACOT11, ZNF829, ZNF554, RP11-188C12.2, NANOG, ZNF460, STARD9, ACBD7, ZNF283, GSTO2, LDHAL6CP, ADAMTSL3, ZNF100, SAG, HECTD4, RP11-648O15.1, RP11-497H16.5, ZNF250, ZNF483, ZNF587, RP11-586D19.1, SHPRH, GPATCH2L, SMG1,
ZBTB25, USP34, FAM228B, TCEANC2, ZNF891, MCF2L2, EXOSC6, CHD2, BPTF, SLC9A4, SULT1B1, MSI2, IRGQ, ZNF738, MAPKAPK5, PCDHA9, PARP15, NIPBL, ASH1L, AC012513.4, CPLANE1, ATAD2B, KANSL1, MTRFR, METTL2B,
ZNF587B, RPGRIP1L, ZNF492, KMT2D, EP300, AC010240.2, HLA-DQA1, ZNF37BP, ZNF843, ARID1A, PHIP, NIBAN3, HELB, UBN2, DDX17, ZNF552, PROSER3, GUSBP3, PGM5P2, ZNF234, PACRGL, PDZD2, SMG1P3, RP11-44D5.1, SCN3B,
KLHL33, ZNF169, NSD1, CCDC144BP, RAD51D, ZNF609, OR7D2, HERC1, RP11-402K9.1, KCNA7, ZNF621, SANBR, RP11-169L17.3, HINFP, EYS, FRYL, CEP89, AVL9, ANKRD36B, METTL8, ASB18, CFLAR, SLC4A8, PCSK7, LCOR,
MED28, SETD2, RP11-823P9.3, WDR31, LA16C-431H6.6, KIR3DX1, ADCY2, POU2F1, ZNF737, PBX1, RPS20P22, ZNF543, NOS1, ATRX, CACNA1D, ZNF844, ZBTB3, ZNF556, SON, SMG1P5, LCLAT1, PCNX4, CHST6, LRRTM4, KCNJ14,
SMG1P1, YLPM1, POMK, AC010287.1, CHD6, CREBBP, SSBP2, SPEN, DDHD1, MRTFB, CDKL5, TBC1D32, REXO1L1P, ADGRD2, SPINK9, ANKRD17, NPFFR1, RP11-124L9.1, ZC3H11D, ZNF681, TBCK, BDP1, CENPP, SCAI, ATAD5,
ZNF544, SPATA31G1, WDFY3, SMG1P4, RP11-124L9.2, SENP5, ZNF233, DYRK1A, NSD3, IZUMO2, ZNF660, KMT2E, SRGAP3, ZNF736, CEP126, HNRNPA1P54, MGAT4C, LRIG2, RUNX1, CHD7, CYP4F8, RPL7P7, MGA, AQR, AC017081.1
